Set: Cerebrovascular disease
Species: Homo sapiens
Database: Enrichr library PheWeb 2019
Set type: genes mapped to variants associated with a trait
Resource: http://pheweb.sph.umich.edu/

Genes (27):
CCDC140 CCDC71L CELSR1 CREB5 FOXP1 GGH GLIS3 GNA14 GPR37 HS6ST1 HUNK LDLRAD3 LINC01558 MCPH1 NKD2 NPAS3 PCDH7 PDS5B PLA2G4A SGPP2 SMAD3 SORCS1 SPC24 TCL1B TTPA
YTHDF3 ZNF462
